Organism: Homo sapiens
Source: singleCellBase
Tissue: Lung

Markers, PMID 29988129 (4):
- CDH5 (cadherin 5)
- CLDN5 (claudin 5)
- FLT1 (fms related receptor tyrosine kinase 1)
- RAMP2 (receptor activity modifying protein 2)

Markers, PMID 29988129 (6):
FLT1 EDNRB CDH5 MT2A RAMP2 CLDN5

Markers, PMID 29988129 (6):
- CDH5 (cadherin 5)
- CLDN5 (claudin 5)
- FLT1 (fms related receptor tyrosine kinase 1)
- IGFBP3 (insulin like growth factor binding protein 3)
- RAMP2 (receptor activity modifying protein 2)
- SPRY1 (sprouty RTK signaling antagonist 1)

Markers, PMID 29988129 (6):
CDH5, CLDN5, FLT1, IGFBP3, RAMP2, SPRY1

Markers, PMID 29988129 (6):
CDH5, CLDN5, EDNRB, FLT1, MT2A, RAMP2

Markers, PMID 29988129 (6):
- CDH5 (cadherin 5)
- CLDN5 (claudin 5)
- FLT1 (fms related receptor tyrosine kinase 1)
- PDPN (podoplanin)
- PROX1 (prospero homeobox 1)
- RAMP2 (receptor activity modifying protein 2)

Markers, PMID 29988129 (5):
- CDH5 (cadherin 5)
- CLDN5 (claudin 5)
- FLT1 (fms related receptor tyrosine kinase 1)
- MT2A (metallothionein 2A)
- RAMP2 (receptor activity modifying protein 2)

Markers, PMID 29988129 (1):
XK

Markers, PMID 29988129 (5):
CDH5, FLT1, HSPG2, RAMP2, CLDN5

Markers, PMID 29988129 (20):
IL6, EMP1, ADM, MT1M, SOX7, BIRC3, MT2A, HES1, CSF3, FCN3, TM4SF1, MT1A, LRRC32, TNFAIP3, MT1E, SLC2A3, CLEC2B, TCIM, MT1X, AKAP12

Markers, PMID 29988129 (6):
CCL21 GYPC MMRN1 PDPN RGS16 TFF3

Markers, PMID 29988129 (20):
- MT1A (metallothionein 1A)
- SOX7 (SRY-box transcription factor 7)
- CLEC2B (C-type lectin domain family 2 member B)
- MT1E (metallothionein 1E)
- MT2A (metallothionein 2A)
- MT1X (metallothionein 1X)
- FCN3 (ficolin 3)
- TM4SF1 (transmembrane 4 L six family member 1)
- TNFAIP3 (TNF alpha induced protein 3)
- AKAP12 (A-kinase anchoring protein 12)
- ADM (adrenomedullin)
- IL6 (interleukin 6)
- MT1M (metallothionein 1M)
- HES1 (hes family bHLH transcription factor 1)
- BIRC3 (baculoviral IAP repeat containing 3)
- LRRC32 (leucine rich repeat containing 32)
- EMP1 (epithelial membrane protein 1)
- SLC2A3 (solute carrier family 2 member 3)
- TCIM (transcriptional and immune response regulator)
- CSF3 (colony stimulating factor 3)

Markers, PMID 29988129 (9):
- CA4 (carbonic anhydrase 4)
- CX3CL1 (C-X3-C motif chemokine ligand 1)
- EDNRB (endothelin receptor type B)
- EMCN (endomucin)
- HPGD (15-hydroxyprostaglandin dehydrogenase)
- IL33R (interleukin 33 receptor)
- S100A3 (S100 calcium binding protein A3)
- SERPINE1 (serpin family E member 1)
- SOSTDC1 (sclerostin domain containing 1)

Markers, PMID 29988129 (2):
ACKR1, SPRY1

Markers, PMID 29988129 (5):
ENPP2, HSPG2, IGFBP3, INSR, PLVAP

Markers, PMID 29999500 (4):
EPCAM, ITGAM, PECAM1, PTPRC

Markers, PMID 30554520 (3):
- VWF (von Willebrand factor)
- PTGS1 (prostaglandin-endoperoxide synthase 1)
- SOX17 (SRY-box transcription factor 17)

Markers, PMID 31221805 (2):
- CLDN5 (claudin 5)
- VWF (von Willebrand factor)

Markers, PMID 31221805 (1):
- LYVE1 (lymphatic vessel endothelial hyaluronan receptor 1)

Markers, PMID 31405848 (1):
- VWF (von Willebrand factor)

Markers, PMID 31405848 (1):
- LYVE1 (lymphatic vessel endothelial hyaluronan receptor 1)

Markers, PMID 31619469 (1):
- PECAM1 (platelet and endothelial cell adhesion molecule 1)

Markers, PMID 31840053 (34):
CCL21, VWF, TM4SF1, TCF4, PRX, BMPR2, KITLG, ACER2, CA4, CLEC14A, TMEM100, EPAS1, PPFIBP1, MMRN1, RELN, CDH5, CLDN5, FLT1, KIF26B, ABI3BP, ENG, ICAM2, ADGRL3, APLN, TC2N,
LDB2, GNG11, TMEM47, AQP1, KDR, SLCO2A1, EDNRB, LRG1, PLVAP

Markers, PMID 32042191 (2):
- CD34 (CD34 molecule)
- CDH5 (cadherin 5)

Markers, PMID 32327726 (3):
- RAMP2 (receptor activity modifying protein 2)
- CLDN5 (claudin 5)
- FCN3 (ficolin 3)

Markers, PMID 32385277 (16):
- ACKR1 (atypical chemokine receptor 1 (Duffy blood group))
- ADM (adrenomedullin)
- C1QB (complement C1q B chain)
- CCL21 (C-C motif chemokine ligand 21)
- CLDN5 (claudin 5)
- FLT1 (fms related receptor tyrosine kinase 1)
- HSPG2 (heparan sulfate proteoglycan 2)
- INSR (insulin receptor)
- LYVE1 (lymphatic vessel endothelial hyaluronan receptor 1)
- PECAM1 (platelet and endothelial cell adhesion molecule 1)
- RAMP2 (receptor activity modifying protein 2)
- RAMP3 (receptor activity modifying protein 3)
- RGCC (regulator of cell cycle)
- SELP (selectin P)
- TYROBP (transmembrane immune signaling adaptor TYROBP)
- VWA1 (von Willebrand factor A domain containing 1)

Markers, PMID 32549766 (3):
- CLDN5 (claudin 5)
- FCN3 (ficolin 3)
- RAMP2 (receptor activity modifying protein 2)

Markers, PMID 32603599 (3):
PROX1 CDH5 EMCN

Markers, PMID 32671793 (2):
VWF, KDR

Markers, PMID 32692579 (1):
- PECAM1 (platelet and endothelial cell adhesion molecule 1)

Markers, PMID 32891189 (1):
- PECAM1 (platelet and endothelial cell adhesion molecule 1)

Markers, PMID 33116313 (1):
PECAM1

Markers, PMID 33144684 (2):
CLDN5, PECAM1

Markers, PMID 33159078 (2):
- PDPN (podoplanin)
- VCAM1 (vascular cell adhesion molecule 1)

Markers, PMID 33180746 (4):
- SFTPC (surfactant protein C)
- SCGB1A1 (secretoglobin family 1A member 1)
- FOXJ1 (forkhead box J1)
- AGER (advanced glycosylation end-product specific receptor)

Cell type: Endothelial cells, Lung
Subtypes: Blood Endothelial cellss; Clusters 1; Clusters 3; Clusters 4; Clusters 5; Lymphatic endothelial cells (LECs); Normal ECs; Normal Endothelial cellss; Tumour ECs; EC 6; EC 1; EC 5; EC 3; EC 4; Tip-like Ecs, Stalk-like Ecs, Lymphatic Ecs, EPCs, Tumor Ecs
Papers: Phenotype molding of stromal cells in the lung tumor microenvironment | Expansion of hedgehog disrupts mesenchymal identity and induces emphysema phenotype | Single-Cell Transcriptomic Analysis of Human Lung Provides Insights into the Pathobiology of Pulmonary Fibrosis | Proliferating SPP1/MERTK-expressing macrophages in idiopathic pulmonary fibrosis | Single-cell analysis reveals fibroblast heterogeneity and myofibroblasts in systemic sclerosis-associated interstitial lung disease
